# photosensitivity

Organism: Homo sapiens
Source: Harmonizome dataset GeneRIF Biological Term Annotations
Set type: biological term
Association: gene-biological term associations from literature-supported statements describing functions of genes
Measurement: association by literature curation

Genes (10):
ABCG2 ALAS2 FECH GLUD1 MDGA2 MPLKIP PCNA PPOX TNIP1 TYK2
